childhood-onset dystonia with optic atrophy and basal ganglia abnormalities
Xenopus tropicalis, Alliance of Genome Resources disease annotations

A dystonia that is characterized by characterized by onset of involuntary movements in the first decade of life and that has material basis in homozygous or compound heterozygous mutation in the MECR gene on chromosome 1p35. Optic atrophy develops around the same time or slightly later.

Identifier: DOID:0081419
Synonyms: DYSTONIA 29, CHILDHOOD-ONSET; DYT29; DYTOABG; MECR-related neurologic disorder; MEPAN syndrome; mitochondrial enoyl CoA reductase protein-associated neurodegeneration
Parent terms: is a autosomal recessive disease; is a dystonia; is a optic atrophy; is a basal ganglia disease
Evidence codes: IEA electronic annotation

Associated genes (2):
- XB5816429 (provisional ortholog of mitochondrial trans-2-enoyl-CoA reductase): implicated via orthology, IEA based on Mecr (Dme)
- mecr (mitochondrial trans-2-enoyl-CoA reductase): implicated via orthology, IEA based on MECR (Hsa), Mecr (Dme)
